Organism: Rattus norvegicus
Source: Gene Ontology annotations
Aspect: molecular function
Evidence codes: IEA electronic annotation; ISO sequence orthology; ISS sequence or structural similarity

Genes annotated directly (1):
- Nudt1: enables, ISS; IEA; ISO

GO term: 2-hydroxy-dATP hydrolase activity
Catalysis of the reaction: 2-hydroxy-dATP + H2O = 2-hydroxy-dAMP + H+ + diphosphate.
Identifier: GO:0106378
Parent terms: is a nucleoside triphosphate diphosphatase activity
